Organism: Mus musculus
Source: Gene Ontology annotations
Aspect: biological process
Evidence codes: IBA biological aspect of ancestor; IEA electronic annotation; ISO sequence orthology

Genes annotated directly (1):
- Yars2: involved in, IBA; IEA; ISO

GO term: mitochondrial tyrosyl-tRNA aminoacylation
The process of coupling tyrosine to tyrosyl-tRNA in a mitochondrion, catalyzed by tyrosyl-tRNA synthetase. In tRNA aminoacylation, the amino acid is first activated by linkage to AMP and then transferred to either the 2'- or the 3'-hydroxyl group of the 3'-adenosine residue of the tRNA.
Identifier: GO:0070184
Parent terms: is a tyrosyl-tRNA aminoacylation; is a tRNA aminoacylation for mitochondrial protein translation
